Signature: Thyroid_Stolf06_32genes
Species: Homo sapiens
Database: GeneSigDB
Description: Table 1. Genes with Differential Expression between Adenomas and Follicular Carcinomas with Nominal P Values <.01 *Numbers preceded by a minus sign had higher expression in follicular carcinomas
Tissue: Thyroid
Study organism: Human
Platform: Custom cDNA Array
Source paper: PMID 16565969, Table11

Genes (28):
- SAYSD1 (SAYSVFN motif domain containing 1)
- SUN1 (Sad1 and UNC84 domain containing 1)
- RO60 (Ro60, Y RNA binding protein)
- BHLHE41 (basic helix-loop-helix family member e41)
- VAC14 (VAC14 component of PIKFYVE complex)
- COL15A1 (collagen type XV alpha 1 chain)
- TSKU (tsukushi, small leucine rich proteoglycan)
- AXL (AXL receptor tyrosine kinase)
- COL4A1 (collagen type IV alpha 1 chain)
- SPSB2 (splA/ryanodine receptor domain and SOCS box containing 2)
- RGS5 (regulator of G protein signaling 5)
- PTS (6-pyruvoyltetrahydropterin synthase)
- CCL11 (C-C motif chemokine ligand 11)
- WDR77 (WD repeat domain 77)
- MARCHF3 (membrane associated ring-CH-type finger 3)
- UBA3 (ubiquitin like modifier activating enzyme 3)
- RIT2 (Ras like without CAAX 2)
- PLVAP (plasmalemma vesicle associated protein)
- MID1 (midline 1)
- SLITRK5 (SLIT and NTRK like family member 5)
- CYTL1 (cytokine like 1)
- STEAP4 (STEAP4 metalloreductase)
- AGTR1 (angiotensin II receptor type 1)
- SYK (spleen associated tyrosine kinase)
- ZFYVE21 (zinc finger FYVE-type containing 21)
- SLC5A6 (solute carrier family 5 member 6)
- NUDT21 (nudix hydrolase 21)
- LZTS1 (leucine zipper tumor suppressor 1)
